Organism: Danio rerio
Source: FishEnrichr library GO Biological Process 2018
Set type: genes annotated to a Gene Ontology biological process

Genes (53):
smarcad1b, ube2t, telo2, ube2a, recql, dnase1l4, cdc45, wrnip1, blm, ercc3, atr, rfc4, dnase1l1l, rfc3, pole, pds5b, dmc1, rps3, smarcb1a, zgc:173742, rnaseh2a, ube2b, atm, top1b, fen1,
mbd3a, rfc2, gtf2h1, uhrf1, rfc5, mbd3b, mre11a, trrap, ints3, rmi2, mtor, nsmce4a, exo1, supv3l1, fancd2, smg1, smarcal1, tk1, poln, tatdn1, cry5, ino80, dnase1l1, pds5a, ogg1,
ube2al, zgc:110269, smarcad1a

Gene list: rad17
